# mmu-miR-222-5p

Organism: Mus musculus
Source: DIANA-TarBase v9

Targets supported by HITS-CLIP (247):
Fnip2, Iffo2, Ncoa3, Zmat3, Ewsr1, Acvr1, Asns, Sec61a1, Lgmn, Ipo9, Atp13a3, Akap9, Iars2, Camk2d, Fam120a, Dyrk1a, Trps1, Igf1, Wdr1, Ttc7b, Upf2, Trim25, Chd4, Dok1, Patl1,
Smg1, Uhrf2, Sh3bgrl, Spg11, Ppp4r2, Wasl, Atp6v1b2, Macf1, Nfxl1, Lrp1, Slc44a1, Dhx36, Rapgef2, Kmt2a, Xpot, Rab11b, Caprin1, Galc, Ep300, Cltc, Eprs1, Taok1, Usp34, Zmym2, Mylip,
Myo9a, Rasa1, Plekhh2, Sgms1, Reep5, Rb1, Sntb2, Tnrc18, Fubp1, Chd1, Prkar1a, Tsc22d2, Eea1, Clock, Kbtbd2, Hsf2, Cul1, Jade2, Cd44, Vps13a, Ncoa2, Tpr, Rbm6, Rara, Fgd2,
Itsn1, Rnf213, Gtf3c1, Cdk6, Fbxw11, Khdc4, Wdfy1, Taf1, Erbin, Zfp317, Slc23a2, Smarca5, Ash1l, Vamp3, Gna13, Arl8b, Gabpb2, Cacul1, Rapgef6, Apbb2, Ppp6r3, Nav1, Scd2, Notch2, Trrap,
Tpp1, Baz1a, Cyrib, Fndc3a, Myh9, Son, St18, Lat2, Fos, Atxn2l, Kdm5a, Dync1li2, Dusp6, Zbtb20, Dock10, Itprid2, Bclaf1, Hnrnpul2, Slfn8, Kantr, Ctnnd1, Csde1, Cpeb2, Klf13, Wipf2,
Mtf2, Zbtb7b, Oasl2, Rock2, Pde7b, Sh3glb1, Creb1, Brd3, Cnot6l, Zfp638, Zbed6, Arhgap10, Dctn4, Dhx9, Spen, Alg3, Aff4, Alkbh5, Vcpip1, Ptpn4, Vps13c, Hspd1, Otud4, Arid1a, Rbm25,
Dido1, Rps6ka3, Fbxo42, Rbpj, Cog5, Acsl4, Fyn, Map4k3, Ccr5, Mdfic, Tram1, Eif5, Rbm27, Zbtb1, Id2, Rc3h2, Jmjd1c, Phf3, Rbm26, Lpin1, Slc12a9, Slc25a3, Celf2, Ric8b, Rad54l2,
Glyr1, Seh1l, Nlrc5, Eif4ebp2, Cggbp1, Slc7a1, Tspan14, Nr1d2, Rtn4, Kras, Nsd3, Huwe1, Gnptab, Vps37b, C5ar1, Pnrc1, Trip12, Pi4ka, Unc93b1, Brd2, Nfu1, Mpp1, Tnrc6a, Luc7l2, Birc6,
Mlx, Itgav, Chd2, Gramd1a, Galnt7, Gipc1, Slc37a2, Ncor1, Abcb7, Samd8, Mbnl1, Slc31a1, Cux1, Laptm5, Mob3c, Slc12a6, Fth1, Tlk1, Pik3r5, Lcor, Rhot1, Suco, Oas2, Fech, Nras,
Tom1l2, Eri1, S100a4, Pkp4, Myo1f, Cmpk2, Rab8b, Slmap, Kmt2e, Atp2a2, Wwp1, Glg1, Bicra, Herc1, Slc39a6, Snx29, Dab2, Tgs1, Pcbp2, Inpp4a, Chd7, Fcho2
